Organism: Homo sapiens
Source: Harmonizome dataset PFOCR Pathway Figure Associations 2023
Set type: pathway

Genes (14):
TRAF2 MOAP1 DAP3 CASP9 MCL1 BAD BID XIAP BAX FADD ARAP1 MADD PRMT5 ARC

Gene list: PMC3204462__F1
TRAIL signaling pathway and regulatory proteins (Pathway Figure Optical Character Recognition, )
Study: PMC3204462
Link: https://pfocr.wikipathways.org/figures/PMC3204462__F1.html
